Organism: Gallus gallus
Source: Gene Ontology annotations
Aspect: biological process
Evidence codes: IBA biological aspect of ancestor; IDA direct assay; IEA electronic annotation; ISS sequence or structural similarity

Genes annotated directly (4):
- A0A8V0ZUU8: involved in, IEA
- MYBPC2 (myosin binding protein C, fast type): involved in, IDA PMID:8834795
- MYH11 (myosin, heavy chain 11, smooth muscle): involved in, ISS
- TCAP (titin-cap): involved in, IBA; IEA

GO term: skeletal muscle myosin thick filament assembly
The aggregation, arrangement and bonding together of proteins to form the myosin-based thick filaments of myofibrils in skeletal muscle.
Identifier: GO:0030241
Parent terms: is a striated muscle myosin thick filament assembly; part of skeletal myofibril assembly
